GO term: pronephric glomerulus morphogenesis
Species: Danio rerio
Database: Gene Ontology annotations
Description: The process in which the anatomical structures of the pronephric glomerulus are generated and organized. The pronephric glomerulus is part of the pronephric nephron and is restricted to one body segment.
Identifier: GO:0035775
Parent terms: is a glomerulus morphogenesis; part of pronephric glomerulus development
Aspect: biological process
Evidence codes: IGI genetic interaction; IMP mutant phenotype

Genes annotated directly (9):
- tbxta (T-box transcription factor Ta): acts upstream of or within, IMP PMID:23860396
- npnta (nephronectin a): acts upstream of or within, IMP PMID:34716242
- osr1 (odd-skipped related transcription factor 1): acts upstream of or within, IMP PMID:24722440 | involved in, IMP PMID:18787069
- tdgf1 (teratocarcinoma-derived growth factor 1): acts upstream of or within, IMP PMID:23860396
- apol1 (apolipoprotein L1): acts upstream of or within, IMP PMID:27138898
- lmx1bb (LIM homeobox transcription factor 1, beta b): acts upstream of or within, IGI with ZFIN:ZDB-MRPHLNO-050824-3, ZFIN:ZDB-MRPHLNO-050824-4 PMID:23990680; IGI with ZFIN:ZDB-MRPHLNO-050824-3, ZFIN:ZDB-MRPHLNO-050824-4, ZFIN:ZDB-MRPHLNO-140317-1 PMID:23990680
- vcana (versican a): acts upstream of or within, IMP PMID:27941332
- ponzr1 (plac8 onzin related protein 1): acts upstream of or within, IMP PMID:22274699
- mdm2 (MDM2 proto-oncogene): acts upstream of or within, IMP PMID:25349197
